Organism: Mus musculus
Source: Alliance of Genome Resources curated wild-type expression
Aspect: anatomical structure

Genes expressed here (203):
- Cebpa: (TS23, RNA in situ)
- Axin2: (TS25, RNA in situ)
- Trim68: (TS23, RNA in situ)
- Tcf20 (transcription factor 20): (TS23, RNA in situ)
- Wdfy2: (TS23, RNA in situ)
- Wif1: (TS27, RNA in situ); (TS25, RNA in situ) PMID:23087175; 3 more
- Cnot7: (TS23, RNA in situ)
- Elf2: (TS23, RNA in situ)
- Fzd2: (TS23, RNA in situ)
- Trim3: (TS23, RNA in situ)
- Atf5: (TS23, RNA in situ)
- Kdm4b: (TS23, RNA in situ)
- Trp63: (TS25, immunohistochemistry) PMID:25968320
- Acta2: (TS25, RT-PCR) PMID:23087175
- Rlf: (TS23, RNA in situ)
- Krt13: (TS25, immunohistochemistry) PMID:25968320
- Ing4: (TS23, RNA in situ)
- Plekhh1: (TS23, RNA in situ)
- Satb1: (TS23, RNA in situ); (TS23, RNA in situ) PMID:22988430
- Tead2: (TS23, RNA in situ)
- Six1: (TS23, RNA in situ)
- Mbd4: (TS28, RNA in situ) PMID:23920106; (TS25, RNA in situ) PMID:23920106
- Id1: (TS23, RNA in situ)
- Krt20: (TS25, RNA in situ)
- Sox2: (TS23, RNA in situ)
- Muc15: (TS23, RNA in situ)
- Cops6: (TS23, RNA in situ)
- Gata2: (TS25, RNA in situ) PMID:21905163; (TS25, RNA in situ); 1 more
- Pknox1: (TS23, RNA in situ)
- Id2: (TS23, RNA in situ)
- Dpf2 (double PHD fingers 2): (TS23, RNA in situ)
- Upk3bl: (TS23, RNA in situ)
- Snai2: (TS23, RNA in situ); (TS25, RNA in situ)
- Lhx4: (TS23, RNA in situ)
- Jag1: (TS25, RNA in situ)
- Pbrm1: (TS23, RNA in situ)
- Itga3: (TS25, RNA in situ)
- Dnmt1: (TS26, RNA in situ); (TS28, RNA in situ); 5 more
- Wnt3a (WNT family member 3A): (TS23, RNA in situ); (TS28, RNA in situ); 1 more
- Deaf1: (TS23, RNA in situ)
- Amhr2: (TS25, RNA in situ) PMID:21905163; (TS25, RNA in situ)
- Meis1: (TS23, RNA in situ)
- Wnt16: (TS25, RNA in situ)
- Kif1a: (TS23, RNA in situ)
- Sox18: (TS23, RNA in situ)
- Tjp2 (tight junction protein 2): (TS27, RNA in situ)
- Six6: (TS23, RNA in situ)
- E4f1: (TS23, RNA in situ)
- Gtf3a: (TS23, RNA in situ)
- Hoxd12: (TS23, RNA in situ)
- Ndrg2: (TS23, RNA in situ)
- Mlh1: (TS28, RNA in situ) PMID:23920106; (TS25, RNA in situ) PMID:23920106
- Bmi1: (TS25, RNA in situ)
- Thbs3: (TS23, RNA in situ)
- Atf2: (TS23, RNA in situ)
- Trim35 (tripartite motif-containing 35): (TS23, RNA in situ)
- Elf3: (TS23, RNA in situ)
- Tspan12: (TS23, RNA in situ)
- Rnf41: (TS23, RNA in situ)
- Rarb: (TS23, RNA in situ)
- Pxn: (TS23, RNA in situ)
- Stat5a: (TS23, RNA in situ)
- Zfp1: (TS23, RNA in situ)
- Atrx: (TS28, immunohistochemistry) PMID:21672208
- Wnt5a: (TS25, RNA in situ); (TS28, RNA in situ)
- Osr1: (TS23, RNA in situ)
- Rnf187: (TS25, RNA in situ)
- Cdh1: (TS25, RNA in situ) PMID:24503032; (TS25, RNA in situ); 6 more
- Limk1: (TS23, RNA in situ)
- Tfe3: (TS23, RNA in situ)
- Rtn2: (TS23, RNA in situ)
- Lcor: (TS23, RNA in situ)
- Dnmt3b: (TS23, RNA in situ); (TS26, RNA in situ); 3 more
- Zfp787: (TS23, RNA in situ)
- Usf1: (TS23, RNA in situ)
- Klhl9: (TS23, RNA in situ)
- Rac1: (TS25, RNA in situ)
- Lmo1: (TS23, RNA in situ) PMID:22988430
- Tet2: (TS28, RNA in situ) PMID:23920106; (TS25, RNA in situ) PMID:23920106
- Tcf7: (TS23, RNA in situ)
- Stat5b (signal transducer and activator of transcription 5B): (TS23, RNA in situ)
- Wnt10a: (TS25, RNA in situ); (TS28, RNA in situ)
- Fgf9: (TS25, RNA in situ)
- Ilf3: (TS25, RNA in situ)
- Nfib: (TS23, RNA in situ)
- Baz2a: (TS25, RNA in situ)
- Nr3c1: (TS23, RNA in situ)
- Zfp467: (TS23, RNA in situ)
- Hoxc8 (homeobox C8): (TS23, RNA in situ)
- Zfp28: (TS23, RNA in situ)
- Kdm1a: (TS23, RNA in situ); (TS28, RNA in situ); 4 more
- Nkx3-1: (TS28, RNA in situ) PMID:23087175; (TS26, RNA in situ); 6 more
- Pelo: (TS25, RNA in situ)
- Tmprss2: (TS25, RNA in situ)
- Zfp612: (TS23, RNA in situ)
- Etv4: (TS23, RNA in situ)
- Aicda: (TS25, RNA in situ) PMID:23920106; (TS28, RNA in situ) PMID:23920106
- Upk3a: (TS25, RNA in situ)
- Apobec3: (TS25, RNA in situ) PMID:23920106; (TS28, RNA in situ) PMID:23920106
- Dsg2: (TS23, RNA in situ)
- Zfp426: (TS23, RNA in situ)
- Grhl2: (TS25, RNA in situ)
- Ctnnb1: (TS25, immunohistochemistry) PMID:21936019; (TS28, immunohistochemistry) PMID:21936019
- Thap7: (TS23, RNA in situ)
- Zfp318: (TS23, RNA in situ)
- Slc14a1: (TS23, RNA in situ)
- Pou2f2: (TS23, RNA in situ)
- Sprr1a: (TS28, RNA in situ); (TS25, RNA in situ)
- Ecrg4: (TS27, RNA in situ)
- Chd2: (TS25, RNA in situ) PMID:23920106; (TS28, RNA in situ) PMID:23920106
- Brca1: (TS23, RNA in situ)
- Rarg: (TS23, RNA in situ)
- Twist1: (TS25, RNA in situ)
- Zfp27: (TS23, RNA in situ)
- Anapc11: (TS23, RNA in situ)
- Ror2: (TS25, RNA in situ)
- Uhrf2: (TS23, RNA in situ)
- Anxa8: (TS27, RNA in situ)
- Naip2: (TS23, RNA in situ)
- Esrrg: (TS25, RNA in situ); (TS23, RNA in situ)
- Zscan21: (TS23, RNA in situ)
- Eaf2: (TS25, RNA in situ)
- Rtn4: (TS23, RNA in situ)
- Foxk2: (TS23, RNA in situ)
- Dnmt3a: (TS24, RNA in situ); (TS25, RNA in situ); 5 more
- Chd4: (TS23, RNA in situ)
- Zmynd19: (TS23, RNA in situ)
- Foxa3: (TS23, RNA in situ)
- Ankfy1: (TS23, RNA in situ)
- Gata3: (TS23, RNA in situ); (TS23, RNA in situ) PMID:22988430
- Cops4 (COP9 signalosome subunit 4): (TS23, RNA in situ)
- Hs6st1: (TS25, RNA in situ) PMID:23074159
- Nr1d1: (TS23, RNA in situ)
- Mnt: (TS23, RNA in situ)
- Wnt10b: (TS23, RNA in situ) PMID:22898663
- Zbtb7b: (TS23, RNA in situ)
- Lrp5: (TS25, RNA in situ); (TS28, RNA in situ)
- Pias1 (protein inhibitor of activated STAT 1): (TS23, RNA in situ)
- Kit: (TS25, RNA in situ)
- Mpnd: (TS23, RNA in situ)
- Rnf111: (TS23, RNA in situ)
- Krt5: (TS25, immunohistochemistry) PMID:25968320
- Tet3 (tet methylcytosine dioxygenase 3): (TS28, RNA in situ) PMID:23920106; (TS25, RNA in situ) PMID:23920106
- Cbl: (TS23, RNA in situ)
- Rnf44 (ring finger protein 44): (TS23, RNA in situ)
- Znrf1: (TS23, RNA in situ)
- Six4: (TS23, RNA in situ)
- Cttn: (TS23, RNA in situ)
- Wdr77: (TS25, RNA in situ)
- Stat6: (TS23, RNA in situ)
- Smug1: (TS28, RNA in situ) PMID:23920106; (TS25, RNA in situ) PMID:23920106
- Hand1: (TS23, RNA in situ) PMID:22988430
- Zbtb16 (zinc finger and BTB domain containing 16): (TS23, RNA in situ)
- Snf8: (TS23, RNA in situ)
- Bmp2: (TS25, RNA in situ)
- Six2: (TS23, RNA in situ)
- Klf17: (TS23, RNA in situ)
- Itga6: (TS25, RNA in situ)
- Klf5: (TS23, RNA in situ)
- Snai3: (TS25, RNA in situ)
- Gfra1: (TS23, RNA in situ)
- Edar: (TS24, RNA in situ) PMID:22898663; (TS23, RNA in situ) PMID:22898663
- Lztr1 (leucine-zipper-like transcriptional regulator, 1): (TS23, RNA in situ)
- Ptk2: (TS25, RNA in situ)
- Mif: (TS25, RNA in situ)
- Upk1b: (TS25, RNA in situ)
- Phf1: (TS23, RNA in situ)
- Wnt2: (TS28, RNA in situ) PMID:21936019; (TS28, RNA in situ)
- Rnf130: (TS23, RNA in situ)
- Nr2c1: (TS23, RNA in situ)
- Kremen1 (kringle containing transmembrane protein 1): (TS25, RNA in situ)
- Krt7: (TS25, RNA in situ)
- Krt14: (TS25, immunohistochemistry) PMID:25968320; (TS25, RNA in situ); 2 more
- Mbd2: (TS23, RNA in situ); (TS26, RNA in situ); 4 more
- Tfap2c: (TS23, RNA in situ)
- Esrra: (TS23, RNA in situ)
- Brd2: (TS23, RNA in situ)
- Pms2: (TS28, RNA in situ) PMID:23920106; (TS25, RNA in situ) PMID:23920106
- Sulf1: (TS25, RNA in situ) PMID:23074159
- Isl1: (TS23, RNA in situ)
- Rgs5: (TS25, RNA in situ)
- Id4: (TS23, RNA in situ)
- Rnf113a1: (TS23, RNA in situ)
- Cd24a: (TS25, RNA in situ); (TS28, RNA in situ)
- Wnt2b: (TS25, RNA in situ)
- Wnt4: (TS28, RNA in situ); (TS23, RNA in situ); 1 more
- Xbp1 (X-box binding protein 1): (TS23, RNA in situ)
- Mycl: (TS23, RNA in situ)
- Wnt6 (WNT family member 6): (TS28, RNA in situ); (TS25, RNA in situ)
- Mrps17: (TS23, RNA in situ)
- Apobec2: (TS25, RNA in situ) PMID:23920106; (TS28, RNA in situ) PMID:23920106
- Msh2: (TS25, RNA in situ) PMID:23920106; (TS28, RNA in situ) PMID:23920106
- Zfp276: (TS23, RNA in situ)
- Tet1 (tet methylcytosine dioxygenase 1): (TS28, RNA in situ) PMID:23920106
- Sqstm1: (TS23, RNA in situ)
- Rxrb: (TS23, RNA in situ)
- Lims2 (LIM and senescent cell antigen like domains 2): (TS23, RNA in situ)
- Wnt7b: (TS28, RNA in situ); (TS28, RNA in situ) PMID:21936019; 1 more
- Fzd7: (TS25, RNA in situ)
- Zfp90: (TS23, RNA in situ)
- Ldb1: (TS23, RNA in situ)
- Ephb1: (TS25, RNA in situ)
- Tdg (thymine DNA glycosylase): (TS28, RNA in situ) PMID:23920106; (TS25, RNA in situ) PMID:23920106

Further genes annotated to more specific terms (4):
- Lef1 (lymphoid enhancer binding factor 1)
- Sema3c (sema domain, immunoglobulin domain (Ig), short basic domain, secreted, (semaphorin) 3C)
- Lrp6 (low density lipoprotein receptor-related protein 6)
- Ar (androgen receptor)

Structure: epithelium of pelvic urethra of male
The epithelium of pelvic urethra of male (TS:23-TS:28) is the innermost layer of the pelvic urethra, a stratified epithelium lining the lumen. It is subdivided into dorsal and ventral. It is also subdivided into three epithelial cell layers; superficial, intermediate and basal cell layer of dorsal/ventral pelvic urethra.  At TS:23, the epithelium of dorsal pelvic urethra of male is also comprised of urogenital sinus ridge of male and rest of dorsal epithelium of pelvic urethra of male. The urogenital sinus ridge becomes the verumontanum in males from TS:24. Cytokeratin 14 and Cadherin 1 are markers of all layers of the epithelium.
Identifier: EMAPA:28697
Parent terms: is a male lower urogenital tract epithelium; part of pelvic urethra of male
Child terms with annotated genes: epithelium of ventral pelvic urethra of male (60); epithelium of dorsal pelvic urethra of male (61); superficial cell layer of pelvic urethra of male (39); intermediate cell layer of pelvic urethra of male (52); basal cell layer of pelvic urethra of male (54)
